# oxymetazoline

Organism: Rattus norvegicus
Source: DrugCentral

Targets (8):
- Adra1a (adrenoceptor alpha 1A): pKi 8.19; gpcr
- Adra1b (adrenoceptor alpha 1B): pKi 6.162; gpcr
- Adra1d (adrenoceptor alpha 1D): pKi 6.48; gpcr
- Adra2a (adrenoceptor alpha 2A): pKi 8.72; gpcr
- Adra2b (adrenoceptor alpha 2B): pKi 8.72; gpcr
- Adra2c (adrenoceptor alpha 2C): pKi 8.72; gpcr
- Htr1a (5-hydroxytryptamine receptor 1A): pIC50 8.25; gpcr
- Htr1b (5-hydroxytryptamine receptor 1B): pKi 9.041; gpcr
